Organism: Homo sapiens
Source: ChIP-Atlas target genes
Method: ChIP-seq peaks within 1 kb of the transcription start site, averaged over public experiments; at most 1,000 genes are listed

Genes ranked by mean peak score (1000):
SLC35E2A, SLC35E2B, MTRNR2L2, MTRNR2L8, GPR108, FAM53C, CDC25C, UCHL1, HDAC2, PFDN4, PTDSS1, MTERF3, PRKCI, RGPD2, RGPD1, RPN2, MROH8, YY1AP1, DAP3, TIGD5, EEF1D, IQCH, AAGAB, ANKRD13A, STK35,
SYN1, POLG, MYL12B, FRAT1, ATG101, CDK12, TAF15, FLCN, PAXIP1, PSIP1, DNMT1, PARK7, NDUFB1, CPSF2, CDON, C21orf91, CENPN, FOS, ZNF219, PDXDC1, POR, ZNF300, UBA1, PIK3R3, TARDBP,
USP15, SELENOW, KCNAB2, PPP1R13L, POLR1G, HYAL2, TSPAN4, POLR2L, DOHH, PRDX2, NOL8, CENPP, NOCT, ZNF335, SS18, AKIRIN1, CNOT6, FUS, ULK4, EED, COMMD6, UFD1, CDC45, DISP3, CDK16,
SRI, RHBDD3, EWSR1, TCP11L2, LRPPRC, UFSP2, TADA3, PKIA, ARPC4-TTLL3, ARPC4, FBXO33, CENPE, PPIB, LSR, WRAP53, TP53, PRR19, PAFAH1B3, CFAP77, RNASEK, FRAT2, ALDH4A1, ATF7-NPFF, ATF7, MAOA,
UCHL3, ASH1L, SNRPB, MYO9B, HAUS8, BCL6, FKBP3, MYL12A, IFT52, CD164, ARAF, PRPF40A, GNB2, ARL6IP6, TCP11X2, TCP11X1, RALY, OGA, LANCL2, FAM110A, DPP9, CDCA7L, ATP8A1, TMEM260, EIF3B,
RITA1, DDX54, NR6A1, DGAT2, CFAP221, DENR, ASAH1, UQCRC2, UQCRH, LRRC41, TTLL7, HDAC1, CDIPT, PRKDC, MCM4, ATG16L2, MTCH1, PTCD2, MRPS27, MYT1, UROS, BCCIP, PIP4K2B, PKNOX1, MBLAC1,
HAP1, SYVN1, QRICH1, NDST2, TMEM18, MIA2, UTP18, MBTD1, UBE2B, CDKL3, PHRF1, AFF1, ZFAND3, PTOV1, PPP5D1P, CALM3, UIMC1, BZW2, ANKMY2, PRMT1, CUL2, SOD2, ZDHHC2, BZW1, SIGMAR1,
LEMD2, ARF3, RNF103-CHMP3, RMND5A, FRMD6, STXBP4, COX11, SREK1IP1, CWC27, PRR3, GNL1, TMEM209, FAM156A, ZDHHC5, LRRC61, CSNK2A1, ACTR3C, SNAP29, PI4KA, TUBGCP5, ASXL1, FAM227A, CBY1, ADNP, LUC7L2,
FMC1-LUC7L2, FMC1, ERCC6L2, WASF2, PPFIA3, C19orf73, PRDM10, MIA3, MAT2A, CHMP3, RMND5B, PAXBP1, MRPS11, MRPL46, RPS11, PMVK, STRIP1, SKA3, MRPL57, PTCD3, POLR1A, MRPS24, LIN54, NOP14, GRK4,
MGRN1, BRWD1, WASF1, RAVER1, CPE, CDC40, BTBD10, RAB28, PNN, IREB2, ANKFY1, CSNK1D, MLST8, PIF1, ZBED11, PYGO2, LOC101928120, RUSC2, WASL, DIAPH1, TBC1D17, AKT1S1, RPL22, PTP4A2, SMARCAL1,
SASH1, MTMR14, FUT9, PRDX1, GIPC1, RPL35, ARPC5L, AKT2, DNAAF3, PSMD5, GRIPAP1, DNAJC14, MED1, SELENOH, DNAJC28, UBE2I, GET3, RPL5, CFAP74, RNPS1, TIMM17B, SRSF10, PQBP1, LSG1, MAST4,
RBBP6, STMN2, RBL1, LYRM1, DCUN1D3, MAP2K2, ROBO1, NCAPG, PEX39, FCHSD2, SIRT4, CCT8, NANP, MMS22L, MOCS3, DPM1, CLTC, HEXIM1, SYS1, RBBP5, CSTB, SUPT5H, RPS19, PBLD, HNRNPH3,
C6orf89, SMG5, RWDD1, SRXN1, PPP4R3B, RPL19, NAA38, CYB5D1, BANP, SPATA17, GPATCH2, SETD5, TPBG, KMT2A, UQCRQ, GDF9, ANKRD12, LDAH, AURKAIP1, RC3H2, MRPL44, ZFP14, TIMM22, NCOA4, PSMF1,
RPS28, NDUFA7, CIAO3, DUT, TTC32, MTF2, CELSR3, SLC25A11, RPL17-C18orf32, RPL17, RNF167, NOL11, STYXL1, DDX39B, PHLDB2, NECTIN3, COMMD1, CEP63, CCT4, ANAPC13, SNX5, MGME1, CTNNBL1, POLR1B, TRAPPC2,
RPL29, OFD1, DCP1A, SPATC1L, RPS15, GSTO2, CCT7, KAZN, MED23, TBC1D19, OXR1, ZNF286A, SLBP, RPS6, FANCI, BAG2, CCT5, ATPSCKMT, ATP6V0C, ZNF639, RPS7, RPL7A, MED22, SMC3, DARS1,
TSC1, GFI1B, ZNG1E, ZNG1C, TACC1, UCKL1, MRPS7, GGA3, TJP2, TAS1R1, PEX3, NOL9, INTS12, GSTCD, ADAT2, STX16, HASPIN, WDR77, USP17L8, SUGP1, MAU2, ATP5PB, VMAC, NDUFA11, CFAP70,
GPATCH3, SF3B6, FAM228B, RPS20, AKAP11, UHRF2, NBPF1, NAA35, IFTAP, ABHD16A, COPS5, TTC23, MARCHF7, LRRC28, TAB3, PUF60, CEP350, ITGB3BP, EFCAB7, GBA1, UBE2A, ERGIC2, CCNG2, NSUN7, HHIPL1,
CCDC85C, ZNF518A, ZNF420, CCAR2, RPS3A, RPS15A, LAMP1, DUS4L-BCAP29, DUS4L, COG5, MAPK14, REXO4, TSLIG3B, RPL12, POLR3F, LRSAM1, INKA2, GTF3C3, DZANK1, DDX20, AGL, CPPED1, PUM1, ATRNL1, RPL36,
MEIS1, COMMD2, SPDL1, SEC22C, NKTR, MATR3, GALK2, COPS2, RTKN2, ALKBH3, AGK, RPL27, ASH2L, ESRRG, VPS52, TAF8, SSBP1, RPS18, RFC5, TIPIN, CCDC174, RPL37A, RAD54L2, POLR2J3, NUP107,
MTBP, MRPL13, TMEM242, RPS26, DSTYK, MCM7, GTF2H2C, GTF2H2, CCNB3, MNAT1, GRIP1, FSIP1, IFT56, MRPS31, FEM1A, AAR2, PHKA2, NUF2, CCDC77, ZNG1F, MAGEL2, PER2, COPS7B, CFAP20, CCDC88A,
PAFAH2, FRG1, PHF12, KBTBD6, MRTO4, EMC1, CTNNB1, ZC3H6, RPS3, CDC20, SUGCT, MPLKIP, LOC730183, RPL26, PPM1L, ISG20, MAPK1IP1L, KMT2D, KBTBD7, TEFM, NDUFS3, KBTBD4, FAM133B, POLR2E, FAM20B,
SUCLG1, RCOR3, PES1, UNK, STX18, NPTN, DRC4, CCNC, WDR36, PRRT1, PPT2, TCF3, UQCC6, TRMT2A, RANBP1, SLC25A4, CCNL1, RPL27A, DDX1, COX7A2, GOLGA3, DNAJC27, MBTPS2, CCDC59, ARL14EP,
CALCOCO1, ZNF383, SPAG16, RPS23, CNOT10, ATP6AP1L, USP30, TCF4, MAP1LC3B, FBXO31, SMG7, KCTD2, ATP5PD, PDAP1, CACTIN, BUD31, ATF2, SETD1A, PSMD12, HADHB, HADHA, BRAT1, SUPT7L, SLC4A1AP, TMEM101,
GTF2H2C_2, COPB2, ATAD2B, C14orf39, ZNF850, RPL6, FAIM, SMIM10L1, PRH1-TAS2R14, MKRN2, TMED1, CDC5L, PLEKHG5, PEMT, ATAD2, WASHC2C, CALM2, ZKSCAN2, NVL, FBXO38, DPP8, VDAC2, RAD51AP1, KDM3A, ITFG2,
FERRY3, ALG10B, ZNF76, ZNF461, FAM135A, ZNF346, NOTCH2NLA, LMBRD1, FAM227B, DTWD1, TP53I3, MRPL40, HIRA, CAPS2, ZCCHC4, UTP3, KMT5B, DBP, ZNF829, ZNF568, TTC14, REV3L, FIGNL1, EIF1AD, BANF1,
ATP6V1H, SEPTIN11, DCAF10, TSFM, PSMG2, MRPS16, CEP76, WDPCP, MDH1, KCTD9, CDCA2, MAP10, CCNI, NDUFAF5, ESF1, TTC39C, SEPTIN6, MBNL1, LIN7C, RFC1, NSFL1C, MTIF2, GTF2H4, BMS1, LNPEP,
AP4M1, PRKCSH, NSA2, GFM2, CHAF1A, ODAD3, YJU2, IPO13, RABL2A, NSUN3, DHFR2, CD2AP, SDHAF3, MAGEA2B, MAGEA2, HBP1, CHERP, KDM5A, INTS5, EIF3D, BCL9, ANKRD40, AGA, TRIQK, REXO1,
NDUFB3, MAGOHB, HYCC2, CRBN, ZNG1B, COASY, CALM1, POC1B-GALNT4, NDUFC2-KCTD14, NDUFC2, VTA1, SNRPB2, NMBR, MEF2A, AGBL3, TGOLN2, RPL34, RICTOR, NOTCH2NLC, ATR, CRK, ANKRD13C, SRCAP, PKM, PET117,
MRPL39, KAT14, RPL39, DPH5, C17orf75, USP47, SNRNP70, MAK16, DBR1, C19orf48P, ATXN2L, TSEN15, TMEM245, RPL32, RBM26, TAF9, RAD17, MAPKAPK5, INTS13, FGFR1OP2, CUL3, AK6, SFSWAP, MAB21L4, KCTD5,
DMD, MTMR6, CSDE1, RPL35A, LRP6, DRC9, BNIP1, SMC1B, RIBC2, NME1-NME2, NME1, LTA4H, CDK5RAP1, ZNF484, SMN2, SMN1, RPL37, POLR2J2, HSPE1-MOB4, HSPE1, HSPD1, DRG2, WTAP, DNAJB12, CDIN1,
ADPGK, ZMPSTE24, THAP1, SEC62, CYP51A1, ZNF317, UBE4A, TBL1X, NCAM1, MRPS5, AP4E1, ACBD6, UBC, SMNDC1, SLC35B4, HEXIM2, GABPB2, UBE2D3, NFE2L2, IFT70B, SMC1A, SLC33A1, RIBC1, KLHL9, HSPA9,
ZSCAN30, USPL1, RPL21, HMGB1, ZC3HC1, TACO1, RTTN, CAMK2D, SUDS3, PHIP, NOTCH2NLB, MTERF1, MRPL16, MORN2, DRAP1, DHX57, C11orf68, SMARCC2, SDE2, PSMC3, NUP54, GABARAP, DIDO1, CHURC1-FNTB, CHURC1,
SRRT, SEPTIN7, DOT1L, DNAJC19, ACP6, ZNF790, XPO6, SBNO1, GTF2I, C5orf24, TBC1D13, TATDN3, RNFT1, NSL1, MADD, INTS9, HMBOX1, FRA10AC1, BRPF1, ADCK1, TSNAX, SRPK1, SNRPD3, GUCD1, EIF4A2,
DUSP15, DCTN2, CRCP, ARIH1, ZBED8, SDR42E1, DPH6, VPS45, USP54, RPL13, PRDX4, MRPL48, FUZ, CHAMP1, ZNF212, VPS50, NUP85, HEPACAM2, AP3S1, TEX9, PDIK1L, FASTKD2, DDX46, CNPY2, CDC7,
SEC23B, CUL5, COQ9, CIAPIN1, VTI1B, SEC13, RPL9, RPGRIP1L, RPAP3, LIAS, FTO, DNAJC9, COPS8, ATP5MG, UBE2D2, PSMD3, MRPL21, MICU2, IGHMBP2, DDHD2, VEZF1, TKFC, TGDS, SMC6, GEN1,
DDB1, ARMC8, ZNF879, NDUFS7, GABPB1, ZNG1A, ZNF165, WDR73, VPS35L, RPL31, POT1, CDK8, ARHGEF1, ZNF805, ZNF414, TMEM41A, SUGT1, RPS6KC1, RABGGTB, PPIF, GORAB, FBXW4, CENPS-CORT, CENPS, ARL6IP1,
SLCO4C1, PDE12, NOLC1, MTOR, WASHC1, SF3A3, POLA1, NOL7, NECAP1, MLEC, HLTF, EIF3E, DZIP3, CIP2A, CCDC97, AP1G1, ZNF302, ZBTB4, WASHC2A, POLR2A, MRPS2, LIG4, H4C15, H4C14, PIERCE1,
ABHD13, ZNF582, THEM4, SELENOT, SAXO1, RRAGA, MRPS14, C18orf21, BCAR3, ATXN7L3B, ZW10, TOMM22, KDF1, BLCAP, TMTC3, TMEM59, SMARCD2, PROSER1, PIBF1, NHLRC3, MRPS18C, JOSD2, HELQ, EFTUD2, DIS3,
CEP290, DNAAF19, CAND1, SLC12A2, RABEP1, MRPS33, FNTA, EIF4A3, CHEK1, ACSL1, ZHX1-C8orf76, ZHX1, TRDMT1, NRF1, NMNAT1, LZIC, FAM185A, CNTRL, C5, WDR27, SUPV3L1, SRSF6, SETDB2, PSMD1, PHF5A,
NME6, MEMO1, LSM8, HSF2, DMTF1, COPS4, CAB39L, C6orf120, ACO2, WDR70, VPS29, UCHL5, TSN, TRPC4AP, SEMA3A, RPS16, RPL15, RO60, RAD9B, NKIRAS1, MBNL3, MAGEA6, JRK, GORASP2, USP14

Factor: PAK1 (p21 (RAC1) activated kinase 1)
